# GNF-PF-2260

Organism: Homo sapiens
Source: DGIdb

Targets (4):
- GLP1R (glucagon like peptide 1 receptor): DTC
- GMNN (geminin DNA replication inhibitor): DTC
- IDH1 (isocitrate dehydrogenase (NADP(+)) 1): DTC
- MITF (melanocyte inducing transcription factor): DTC
